Organism: Homo sapiens
Source: Harmonizome dataset GO Biological Process Annotations 2023
Set type: biological process
Association: gene-biological process associations from curated gene annotations
Measurement: association by literature curation

Genes (7):
- BMI1 (BMI1 proto-oncogene, polycomb ring finger)
- PCGF1 (polycomb group ring finger 1)
- PCGF2 (polycomb group ring finger 2)
- PCGF3 (polycomb group ring finger 3)
- PCGF5 (polycomb group ring finger 5)
- PCGF6 (polycomb group ring finger 6)
- TRIM37 (tripartite motif containing 37)

Gene list: histone H2A-K119 monoubiquitination
The modification of histone H2A by addition of a single ubiquitin group to lysine-119 (H2A- K119) in metazoans, and at the equivalent residue in other organisms. (Gene Ontology, GO_0036353)
Link: http://amigo.geneontology.org/amigo/term/GO_0036353
